Organism: Homo sapiens
Source: Gene Ontology annotations
Aspect: biological process
Evidence codes: IEA electronic annotation

Genes annotated directly (3):
- MBD1 (methyl-CpG binding domain protein 1): involved in, IEA
- MBD2 (methyl-CpG binding domain protein 2): involved in, IEA
- MBD3 (methyl-CpG binding domain protein 3): involved in, IEA

GO term: response to bisphenol A
Any process that results in a change in state or activity of a cell or an organism (in terms of movement, secretion, enzyme production, gene expression, etc.) as a result of a bisphenol A stimulus.
Identifier: GO:1903925
Parent terms: is a response to oxygen-containing compound
